Organism: Homo sapiens
Source: miEAA, miRTarBase mature

microRNAs (15):
- hsa-miR-17-3p
- hsa-miR-185-5p
- hsa-miR-335-5p
- hsa-miR-363-5p
- hsa-miR-4306
- hsa-miR-4446-3p
- hsa-miR-4644
- hsa-miR-4721
- hsa-miR-4743-5p
- hsa-miR-5192
- hsa-miR-6499-3p
- hsa-miR-6745
- hsa-miR-6804-5p
- hsa-miR-6829-5p
- hsa-miR-6880-5p

microRNA set: PLCD1
